pyrimidine nucleobase transmembrane transport
Macaca mulatta, Gene Ontology annotations

The process in which pyrimidine is transported across a membrane.

Identifier: GO:1904082
Parent terms: is a pyrimidine nucleobase transport; is a pyrimidine-containing compound transmembrane transport
Child terms with annotated genes: uracil transmembrane transport (2)
Aspect: biological process
Evidence codes: IEA electronic annotation

Genes annotated directly (1):
- SLC29A3 (solute carrier family 29 member 3): involved in, IEA

Further genes annotated to more specific terms (1):
SLC29A2
